# phosphatidylinositol-3-phosphate biosynthetic process

Organism: Gallus gallus
Source: Gene Ontology annotations
Aspect: biological process
Evidence codes: IBA biological aspect of ancestor; IEA electronic annotation

The chemical reactions and pathways resulting in the formation of phosphatidylinositol-3-phosphate, a phosphatidylinositol monophosphate carrying the phosphate group at the 3-position.

Genes annotated directly (1):
- UVRAG (UV radiation resistance associated): involved in, IBA; IEA

Genes annotated directly: involved in, IBA (4):
- PIK3C2A (phosphatidylinositol-4-phosphate 3-kinase catalytic subunit type 2 alpha)
- PIK3C2B (phosphatidylinositol-4-phosphate 3-kinase catalytic subunit type 2 beta)
- PIK3C2G (phosphatidylinositol-4-phosphate 3-kinase catalytic subunit type 2 gamma)
- PIK3CD (phosphatidylinositol-4,5-bisphosphate 3-kinase catalytic subunit delta)

Genes annotated directly: involved in, IEA (11):
- PIK3CB (phosphatidylinositol-4,5-bisphosphate 3-kinase catalytic subunit beta)
- ATG14 (autophagy related 14)
- BECN1 (beclin 1)
- PIK3C3 (phosphatidylinositol 3-kinase catalytic subunit type 3)
- PIK3CG (phosphatidylinositol-4,5-bisphosphate 3-kinase catalytic subunit gamma)
- INPP4A (inositol polyphosphate-4-phosphatase type I A)
- PIK3CA (phosphatidylinositol-4,5-bisphosphate 3-kinase catalytic subunit alpha)
- FIG4 (FIG4 phosphoinositide 5-phosphatase)
- PIK3R4 (phosphoinositide-3-kinase regulatory subunit 4)
- ATM (ATM serine/threonine kinase)
- INPP4B (inositol polyphosphate-4-phosphatase type II B)

Identifier: GO:0036092
Synonyms: phosphatidylinositol-3-phosphate anabolism; phosphatidylinositol-3-phosphate biosynthesis; phosphatidylinositol-3-phosphate formation; phosphatidylinositol-3-phosphate synthesis; PI(3)P biosynthesis; PtdIns3P biosynthesis
Parent terms: is a phosphatidylinositol phosphate biosynthetic process
